# neuron recognition (GO:0008038)

Organism: Rattus norvegicus
Source: miEAA, GO Annotations indirect mature

microRNAs (6):
- rno-miR-10b-5p
- rno-miR-134-5p
- rno-miR-124-3p
- rno-miR-206-3p
- rno-miR-376b-5p
- rno-let-7d-5p
